Organism: Macaca mulatta
Source: Gene Ontology annotations
Aspect: biological process
Evidence codes: IEA electronic annotation

Genes annotated directly (2):
- NRP2 (neuropilin 2): involved in, IEA
- SEMA3F (semaphorin 3F): involved in, IEA

GO term: sympathetic neuron projection guidance
The process in which the migration of a sympathetic neuron projection is directed to a specific target site in response to a combination of attractive and repulsive cues.
Identifier: GO:0097491
Synonyms: sympathetic neuron process guidance; sympathetic neuron protrusion guidance; sympathetic neuronal cell projection guidance
Parent terms: is a neuron projection guidance
